resistance to chemicals: increased (acetic acid, pH 4.2))
Saccharomyces cerevisiae S288C, Saccharomyces Genome Database phenotype annotations

Parent terms: is a resistance to chemicals: increased

Genes whose perturbation gives this phenotype (52):
- AIM4 (Aim4p): null, systematic mutation set PMID:16911514
- ARF2 (Arf family GTPase ARF2): null, systematic mutation set PMID:16911514
- ATP4 (F1F0 ATP synthase subunit 4): null, systematic mutation set PMID:16911514
- BSC5 (Bsc5p): null, systematic mutation set PMID:16911514
- BUL1 (ubiquitin-ubiquitin ligase BUL1): null, systematic mutation set PMID:16911514
- CCZ1 (Ccz1p): null, systematic mutation set PMID:16911514
- CIS1 (Cis1p): null, systematic mutation set PMID:16911514
- DDC1 (Ddc1p): null, systematic mutation set PMID:16911514
- DUG1 (metallodipeptidase): null, systematic mutation set PMID:16911514
- EAF3 (Eaf3p): null, systematic mutation set PMID:16911514
- EGT2 (Egt2p): null, systematic mutation set PMID:16911514
- FIG4 (phosphatidylinositol-3,5-bisphosphate 5-phosphatase): null, systematic mutation set PMID:16911514
- GTA1 (Gta1p): null, systematic mutation set PMID:16911514
- HPM1 (protein-histidine N-methyltransferase): null, systematic mutation set PMID:16911514
- IES2 (Ies2p): null, systematic mutation set PMID:16911514
- IST1 (Ist1p): null, systematic mutation set PMID:16911514
- ISU1 (iron-binding protein ISU1): null, systematic mutation set PMID:16911514
- MEP3 (ammonium permease MEP3): null, systematic mutation set PMID:16911514
- MNN5 (alpha-1,2-mannosyltransferase MNN5): null, systematic mutation set PMID:16911514
- MPC1 (pyruvate transporter MPC1): null, systematic mutation set PMID:16911514
- MVB12 (ubiquitin-binding ESCRT-I subunit protein MVB12): null, systematic mutation set PMID:16911514
- NEW1 (New1p): null, systematic mutation set PMID:16911514
- NPC2 (sterol transporter): null, systematic mutation set PMID:16911514
- NPL4 (nuclear protein localization protein 4): null, systematic mutation set PMID:16911514
- PET20 (Pet20p): null, systematic mutation set PMID:16911514
- PFK27 (6-phosphofructo-2-kinase): null, systematic mutation set PMID:16911514
- PPG1 (putative serine/threonine-protein kinase PPG1): null, systematic mutation set PMID:16911514
- PPH21 (phosphoprotein phosphatase 2A catalytic subunit PPH21): null, systematic mutation set PMID:16911514
- RPL2B (60S ribosomal protein uL2 RPL2B): null, systematic mutation set PMID:16911514
- SAT4 (serine/threonine protein kinase SAT4): null, systematic mutation set PMID:16911514
- SCW10 (putative family 17 glucosidase): null, systematic mutation set PMID:16911514
- SCW11 (putative glucan endo-1,3-beta-D-glucosidase): null, systematic mutation set PMID:16911514
- SET2 (histone methyltransferase SET2): null, systematic mutation set PMID:16911514
- SGF11 (SAGA histone acetyltransferase complex subunit SGF11): null, systematic mutation set PMID:16911514
- SIP5 (Sip5p): null, systematic mutation set PMID:16911514
- SIR4 (chromatin-silencing protein SIR4): null, systematic mutation set PMID:16911514
- SNA3 (Sna3p): null, systematic mutation set PMID:16911514
- SRN2 (ESCRT-I subunit protein SRN2): null, systematic mutation set PMID:16911514
- STP4 (Stp4p): null, systematic mutation set PMID:16911514
- TGL2 (triglyceride lipase): null, systematic mutation set PMID:16911514
- UBC13 (E2 ubiquitin-conjugating protein UBC13): null, systematic mutation set PMID:16911514
- UBX2 (Ubx2p): null, systematic mutation set PMID:16911514
- UPA2 (putative methyltransferase): null, systematic mutation set PMID:16911514
- VAM7 (Vam7p): null, systematic mutation set PMID:16911514
- YDR509W: null, systematic mutation set PMID:16911514
- YJL182C: null, systematic mutation set PMID:16911514
- YME2 (Yme2p): null, systematic mutation set PMID:16911514
- YML084W: null, systematic mutation set PMID:16911514
- YND1 (apyrase): null, systematic mutation set PMID:16911514
- YPT7 (Rab family GTPase YPT7): null, systematic mutation set PMID:16911514
- YSA1 (ADP-ribose diphosphatase): null, systematic mutation set PMID:16911514
- YTA7 (chromatin segregase YTA7): null, systematic mutation set PMID:16911514
